GO term: dihydrolipoyllysine-residue acetyltransferase activity
Species: Arabidopsis thaliana
Database: Gene Ontology annotations
Description: Catalysis of the reaction: N(6)-[(R)-dihydrolipoyl]-L-lysyl-[protein] + acetyl-CoA = N(6)-[(R)-S(8)-acetyldihydrolipoyl]-L-lysyl-[protein] + CoA.
Identifier: GO:0004742
Synonyms: dihydrolipoamide S-acetyltransferase activity
Parent terms: is a S-acetyltransferase activity; is a catalytic activity, acting on a protein
Aspect: molecular function
Evidence codes: IBA biological aspect of ancestor; IDA direct assay; IEA electronic annotation

Genes annotated directly (5):
- AT1G54220 (Dihydrolipoamide acetyltransferase, long form protein): enables, IEA
- AT3G13930 (Dihydrolipoamide acetyltransferase, long form protein): enables, IEA
- EMB3003 (2-oxoacid dehydrogenases acyltransferase family protein): enables, IEA; IBA
- LTA2 (2-oxoacid dehydrogenases acyltransferase family protein): enables, IDA PMID:10364395; IEA; IBA
- LTA3 (Dihydrolipoamide acetyltransferase, long form protein): enables, IEA
